Gene list: Schwann cell differentiation (GO:0014037)
Species: Danio rerio
Database: FishEnrichr library GO Biological Process GeneRIF Predicted zscore
Set type: genes predicted for the term from their co-expression with genes already linked to it

Genes (84):
- ruvbl2 (RuvB-like AAA ATPase 2)
- dvl2 (dishevelled segment polarity protein 2)
- cnot8 (CCR4-NOT transcription complex, subunit 8)
- esco2 (establishment of sister chromatid cohesion N-acetyltransferase 2)
- dkc1 (dyskerin pseudouridine synthase 1)
- neurog1 (neurogenin 1)
- rac1a (Rac family small GTPase 1a)
- atp2a1 (ATPase sarcoplasmic/endoplasmic reticulum Ca2+ transporting 1)
- smo (smoothened, frizzled class receptor)
- sox3 (SRY-box transcription factor 3)
- hcfc1a (host cell factor C1a)
- ror2 (receptor tyrosine kinase-like orphan receptor 2)
- elavl1a (ELAV like RNA binding protein 1a)
- id1 (inhibitor of DNA binding 1, HLH protein)
- snu13b (SNU13 homolog, small nuclear ribonucleoprotein b (U4/U6.U5))
- selenoh (selenoprotein H)
- gatd3l (glutamine amidotransferase class 1 domain containing 3, like)
- ncaph (non-SMC condensin I complex, subunit H)
- ndrg1b (N-myc downstream regulated 1b)
- yap1 (Yes1 associated transcriptional regulator)
- ttk (ttk protein kinase)
- elovl4b (ELOVL fatty acid elongase 4b)
- pcna (proliferating cell nuclear antigen)
- hes6 (hes family bHLH transcription factor 6)
- wdr18 (WD repeat domain 18)
- ccndx (cyclin Dx)
- ssrp1a (structure specific recognition protein 1a)
- vangl2 (VANGL planar cell polarity protein 2)
- rad21a (RAD21 cohesin complex component a)
- snai1a (snail family zinc finger 1a)
- ryk (receptor like tyrosine kinase)
- her12 (hairy-related 12)
- ezh2 (enhancer of zeste 2 polycomb repressive complex 2 subunit)
- bmp2b (bone morphogenetic protein 2b)
- lbr (lamin B receptor)
- cdh1 (cadherin 1, type 1, E-cadherin (epithelial))
- dla (deltaA)
- ccne1 (cyclin E1)
- smarca4a (SWI/SNF related BAF chromatin remodeling complex subunit ATPase 4a)
- uhrf1 (ubiquitin-like with PHD and ring finger domains 1)
- cdc25b (cell division cycle 25B)
- gpc4 (glypican 4)
- chd8 (chromodomain helicase DNA binding protein 8)
- smarcc1a (SWI/SNF related BAF chromatin remodeling complex subunit C1a)
- sox9b (SRY-box transcription factor 9b)
- asb11 (ankyrin repeat and SOCS box containing 11)
- prim1 (DNA primase subunit 1)
- fgfr1a (fibroblast growth factor receptor 1a)
- fbl (fibrillarin rRNA 2'-O-methyltransferase)
- opn1lw1 (opsin 1 (cone pigments), long-wave-sensitive, 1)
- rho (rhodopsin)
- cdkn1ca (cyclin dependent kinase inhibitor 1Ca)
- ajuba (ajuba LIM protein)
- etv4 (ETS variant transcription factor 4)
- nolc1 (nucleolar and coiled-body phosphoprotein 1)
- nucleolin (nucleolin multifunctional protein)
- hdac1 (histone deacetylase 1)
- sox11b (SRY-box transcription factor 11b)
- ddx39ab (DExD-box helicase 39Ab)
- sox2 (SRY-box transcription factor 2)
- tbx16 (T-box transcription factor 16)
- sall4 (spalt-like transcription factor 4)
- ybx1 (Y box binding protein 1)
- apela (apelin receptor early endogenous ligand)
- carm1 (coactivator associated arginine methyltransferase 1)
- smad5 (SMAD family member 5)
- cav3 (caveolin 3)
- nipblb (NIPBL cohesin loading factor b)
- ccnd1 (cyclin D1)
- pou5f3 (POU domain, class 5, transcription factor 3)
- igf2bp1 (insulin like growth factor 2 mRNA binding protein 1)
- six3b (SIX homeobox 3b)
- dld (deltaD)
- sae1 (SUMO1 activating enzyme subunit 1)
- sox19a (SRY-box transcription factor 19a)
- ewsr1a (EWS RNA binding protein 1a)
- ctcf (CCCTC-binding factor (zinc finger protein))
- vsx2 (visual system homeobox 2)
- gspt1l (G1 to S phase transition 1, like)
- hs3st3l (heparan sulfate (glucosamine) 3-O-sulfotransferase 3-like)
- dbx1b (developing brain homeobox 1b)
- tnnt3a (troponin T type 3a (skeletal, fast))
- isl2a (ISL LIM homeobox 2a)
- ctbp1 (C-terminal binding protein 1)
